Organism: Homo sapiens
Source: Harmonizome dataset DisGeNET Gene-Disease Associations
Set type: disease
Association: gene-disease associations curated from genetic association studies
Measurement: genetic association by data aggregation from genome-wide association and other genetic association studies

Genes (46):
ABCB1 ABCG2 AGER AKT1 ALDH1A1 AR ASCL2 CAD CBS CCNG2 CD274 CDC25A CDX2 CMTR2 ERBB2 F3 GABPA GDF15 GLI1 GLI2 GSTM1 HAMP HIF1A IGF1 KRAS
LGR5 MAP2K7 MET MOK MSR1 NFE2L2 NRP1 PIK3CA PLG RRM2B SLC17A5 SMUG1 SNIP1 SPDEF STAT3 TAF15 TG THBS2 ULK1 VCAN YAP1

Gene set: Cancer Relapse
Link: https://www.disgenet.org/browser/0/1/0/C0699753
